# retinoblastoma

Organism: Saccharomyces cerevisiae S288C
Source: Alliance of Genome Resources disease annotations
Evidence codes: IEA electronic annotation

A retinal cell cancer and malignant neoplasm of retina and neuroblastoma and neuroendocrine tumors that derives from the tissues of the retina.

Associated genes (3):
- FMS1 (polyamine oxidase): marker via orthology, IEA based on KDM1B (Hsa)
- MGT1 (methylated-DNA--protein-cysteine methyltransferase): implicated via orthology, IEA based on MGMT (Hsa)
- MHT1 (S-adenosylmethionine-homocysteine S-methyltransferase MHT1): implicated via orthology, IEA based on MTR (Hsa)

Identifier: DOID:768
Synonyms: eye cancer, retinoblastoma; neuroblastoma of retina; RB; RB1; RB - retinoblastoma; Retinal Glioblastoma
Parent terms: is a astroblastoma; is a retinal cell cancer
